Signature: Leukemia_Mullighan07_566genes
Species: Homo sapiens
Database: GeneSigDB
Description: Supplementary Table 7. 566 U133A probe sets differentially expressed between NPM1-mutated and NPM1-wild type  MLL-wild type pediatric AML cases
Tissue: Leukemia
Study organism: Human
Platform: affy_U133A
Source paper: PMID 17597811, SuppTable71

Genes (499):
RAPSN, SVIL, PDGFD, GPR6, GRHPR, ARIH2, HOXB5, EHD1, PCDHGC3, MBNL2, POLR1G, SH3GL1, PDS5B, CHGB, LTBP4, GNRHR, CAPRIN2, ST14, DDR1-DT, PSMA6, TRAPPC3, HOXD4, AGBL5, PBX3, CA7,
PRLH, RRP9, ATRX, TCF7, IP6K1, HOXA2, VCP, KIF22, CTH, BEX3, GOT1, PRKAB1, DRG1, GDI2, TOP3A, TBC1D17, TLK1, RPL28, IQCE, WHRN, NCAM2, EGFL6, MAGEA9, TRIM38, IGF2BP2,
NFATC1, EMC9, TMEM243, ZNF780A, LUZP4, STX6, PIN4, UBE2K, EIF3D, GJB3, COL14A1, EEF1D, TOP1, TMPO, RYR1, ARHGAP11A, HOOK2, HSPG2, KCNS3, NFE2, QARS, CHST5, DENND3, MRE11, AC114546.1,
TST, WNK1, CCL23, PIAS3, POLR2C, ALK, CNOT4, ZNF467, CLXN, MTX2, ITGAX, ZFR2, HSP90AA1, H4C3, PTPN4, TERF2, MPHOSPH6, IDE, TRAF3IP3, CFLAR, ARID3B, CELF1, ZMYM2, MEF2A, HSD17B4,
TNC, MPHOSPH8, WWP1, ZNF322P1, GUCA1B, APTX, MAP3K7, FBXO28, TRPM4, CDK5R1, TRAF6, ACO1, COL1A2, KRT10, KYNU, CDK2, TUFM, RARA, TMEM14A, RP4-621B10.6, CARD9, HOXB3, PLOD1, POU3F1, ZMYM5,
CSTF1, PKNOX1, HOXA3, TMT1A, CREG1, GNA12, CD84, SGCB, FGFR1, TRIM31, SCGB1D1, SLIT3, HOXA7, CTBP2, PURA, UBR2, PLA2G4A, HGF, CHST7, HEG1, ZNF287, NIPA2, KMT5B, UGT2B15, MAFG,
WNT5A, CNR1, AC108134.4, RNF130, HOXA4, KPNA4, KCNQ1, TJP2, UGGT1, NDUFB8, HOXA10, EDDM3A, MAP3K5, RHEB, LRRN2, PDE4D, AP5Z1, GABBR2, RNFT2, LRP4, LAX1, GPR137B, ARHGEF40, AK2, COL4A5,
EPHX2, BCAT1, YWHAB, RP11-496I2.2, PPM1F, AQP4, PLCB3, SMARCD3, RASSF7, PPP1R26, PTPN11, PLEKHG3, MFAP3, PES1, SMC4, TGFBR2, PPP1R8, TSPAN7, OGFOD3, CAVIN2, PIP4K2C, HUS1, CCDC28A, PCSK6, RAB38,
ABHD2, SPTBN2, COPS5, NIT2, VAMP5, RWDD1, DLEU2, PKN2, CAMKK2, RP1-170O19.21, GLUD2, SSX2IP, LHFPL6, FEM1B, GNAQ, GP5, PLSCR2, TNFRSF25, DGKG, ABCG1, ATP9A, NPR3, MCHR1, IL15, FHL1,
COMMD4, RAD1, SSX4B, SPTAN1, LGR4, NIPBL, SIPA1L1, SNX10, GUCY1B1, SCHIP1, MYH11, MEIS1, SUN2, RETN, PDE2A, RBM5, MLLT10, ATM, RETREG1, DGKD, UXT, HPCAL1, PMAIP1, TANK, ST3GAL2,
CEP135, RAD50, CHMP2B, HOXC4, VOPP1, PLCG1, CPVL, NCOA2, GK, PYGB, NFYC, CACNA2D1, PPARGC1A, FADS1, CAT, OAZ3, ADCY7, H3C10, CSNK2A2, ZXDC, ZNF768, PDLIM5, PRAME, TM2D3, MRC1,
HOXB9, CERS2, ADAR, FLAD1, UTP11, PLEKHO1, HOXA6, NEK7, DHFR, RBKS, GTSE1, XPC, SLC46A3, SLCO3A1, PABPC4, RERE, DDO, ITGA5, MIR3187, SEMA5A, LAMA2, BAX, GAD1, DST, DCK,
ALX1, EML2, PPP1R16B, PI4KB, SLC15A2, MYO1C, CEP104, ASRGL1, CLN8, ACP2, MYBPC3, LEPROT, ACLY, SERINC3, DOCK9, BMPR1A, DNAJB2, RPL4, STAG2, POU6F1, RTN2, ST3GAL4, FBXO42, LDLR, LDHA,
NFE2L2, EMC1, EPHA1, CENPI, CD200, ADAM12, GPM6B, HOXB6, RNU1-1, SRGN, HNRNPH3, LAMP5, HTRA1, YME1L1, ATF5, INSIG1, KATNB1, ABCG5, MAN2A2, TIMM17A, FCER2, TVP23B, SEL1L3, MSH3, CLSPN,
FHOD3, ATP10A, LIMS1, HFE, ABCD1, XPNPEP1, ARPIN-AP3S2, AAK1, PAK1IP1, HOXA5, RLIM, SP3, TRPM8, OSTF1, MAP4K1, BTN2A2, FRY, ARFIP1, CCDC15, EIF3F, RAB4A, HSPB1, MTCL1, GPR135, FGL1,
DCUN1D4, TXNIP, FANCA, TMPRSS2, SLC39A1, LPAR6, SH3GLB2, PDX1, SPG7, PPP1R3A, CNN2, FAM131A, DUSP5, NHERF1, SEPTIN8, GHITM, CACNA1I, SOX13, PI4K2A, RBM25, ARL6IP4, CD34, FXYD5, AQP3, PDE3A,
CARM1, CAPN3, NUP43, SH3BP2, CA12, RSRC1, IFITM1, RYBP, SELENOP, ARL4C, CRP, TCP10L3, METAP2, WRAP73, HOMER3, FAM171A1, DEFA4, PHB2, CETN1, SLC9A2, CYB5R5, ESYT1, EXOSC4, NCOA3, NEIL3,
HLA-DQA1, CHRM5, HOXB2, TMCO1, SPINK2, SNRK, HMGB1, RP11-727A23.5, SON, ERG28, TCEAL9, TNS3, MLNR, FKBP1B, PINK1, RER1, DPEP2, PSG9, SOCS3, SPDL1, MIR765, UBE2L3, PLCB4, DZIP3, SDS,
PDE4B, RTL8C, UNKL, RESF1, SCRN1, RAD51, NBL1, MACIR, INSL3, AHI1, RSRP1, TGS1, ZNF135, GP6, RAB11A, MT1P3, TFDP2, CS, TTC21B, FOXO3, GPR21, RGSL1, TIMM23, RNASE2, NPAT,
RP1-256G22.1, B4GALT4, ORC6, KIF3A, EPHB2, SIX6, SC5D, ZBTB43, ETFDH, SRPK2, NFATC2IP, DSC1, KCNE5, EXOSC7, GPI, ELOC, PRPS1, PDCD1, RUNX1T1, SLC31A1, CD7, HMGN5, SERPINF1, ERP44
